# hsa-miR-4745-5p

Organism: Homo sapiens
Source: Harmonizome dataset TargetScan Predicted Conserved microRNA Targets
Set type: microRNA
Association: target gene-microRNA associations predicted using conserved miRNA seed sequences
Measurement: association by computational motif search

Genes (132):
AP1G1, ATP11B, C1QTNF7, MR1, GMEB1, TMEM132B, KCTD9, RAB18, CDIN1, FGFR2, KDM7A, ZSCAN22, CLCF1, PTH1R, VAPA, ATG2A, MOB3B, ELAVL2, ZNRF1, ARHGAP19, LARP4B, OSMR, GLS2, RS1, GRIK3,
ZNF619, GLG1, CXCR5, NMT2, ZSCAN12, RGS6, AGAP2, LYPLA2, CD22, MBD6, KDM6B, EPN1, TNFRSF12A, RNF185, ARRDC1, ATXN7L1, SZRD1, KAT6A, PPP1R1B, PHYHIP, HPN, GRIN2D, CDH8, ATP6V0C, IGF1,
ARF3, PDE3B, HDAC5, SNAI1, MANEAL, PYGM, SPRY3, BCL2L2, TMEM154, PITX1, CHD3, B3GNT8, ALX4, TBC1D20, GPR173, ZNF652, EIF4E, KPNA1, SLC17A7, TNPO1, TBC1D22B, GMPPB, PRR14L, PPP2R2A, MIMS2,
ANKRD23, SCRT2, ZDHHC9, MPP2, MMP14, EPB41, TPM3, PKIA, DRP2, CERCAM, IGFBP5, ARIH2, EFNA5, SEMA6C, CADM4, EME1, KIAA1210, AFF2, TBL1X, WNK3, SLC2A1, PDGFRA, NR2F2, UBE2M, KCNK15,
LRCH4, KIAA0040, CREB3L1, BCAT1, NFIX, CNP, MEF2D, RNF121, PPT2, COL26A1, FBXO10, ABTB1, PHC3, FBXO21, SHISA7, TENT5C, ZNF704, SSPN, NOVA1, PADI2, IPPK, RNF222, PITPNA, UBASH3B, CTDSP2,
TANC2, SRGAP3, MTHFR, RIMKLA, FAIM2, ARHGEF39, INKA2

Link: http://www.targetscan.org/cgi-bin/targetscan/vert_70/targetscan.cgi?mirg=hsa-miR-4745-5p
